Jensen DISEASES
Organism: Homo sapiens
Source: Enrichr
Each entry lists genes associated with a disease.

C1QTNF3, SERPINC1, SERPINF2, SERPIND1, MTHFR, F2, F5 (Antithrombin III deficiency)
RAD51C, CHEK1, ERCC4, RAD18, RPS10, FAAP20 (Aplastic anemia)
SFTA3, GUK1, RAB5C, GTPBP1, RIGI, TMBIM4, GP2 (Argentine hemorrhagic fever)
RYR2, DSP, TGFB3, PKP2, DSG2, TMEM43, DSC2 (Arrhythmogenic right ventricular cardiomyopathy)
EFEMP2, COL5A2, COL5A3, LTBP4, RAB6A (Arterial tortuosity syndrome)
CD2AP, ACVRL1, SYNGAP1, POC1B, KRIT1, KANTR, ENG, ADGRA2 (Arteriovenous malformation)
SELP, C5AR1, PGAP3, ALB, C1QTNF6, HNMT, LAT (Arthus reaction)
GZMK, PRPS1, PRPS1L1, POU3F4, MSMB (Arts syndrome)
EPGN, GKN2, STH, C8A, COPS7A, ASCL3 (Ascariasis)
HINT1, SETX, TTPA, PNKP, UBTF (Ataxia with oculomotor apraxia type 1)
TF, ABCB7, HEPH, TFR2, HFE, SLC40A1, HJV (Atransferrinemia)
CITED2, TBX20, GATA6, TLL1, GATA4, MYH6, NKX2-5 (Atrial heart septal defect)
CD2AP, ARHGEF25, XPNPEP2, GUF1, PNRC1, IFI30 (Atrophic rhinitis)
MAOA, CRH, SLC16A8, SCLY, MCHR2-AS1, SLC6A4 (Atypical depressive disorder)
H2BW2, SUFU, RHPN2, H2AC21, ZIK1 (Atypical teratoid rhabdoid tumor)
NRAS, CASP8, FAS, KRAS, FASLG (Autoimmune lymphoproliferative syndrome)
NFASC, CNTNAP1, CLEC5A, CD300LB, CD1E (Autoimmune neuropathy)
EGLN2, TPH1, DDC, CARD9, CYP1A2, SNORA49 (Autoimmune polyendocrine syndrome)
GPR174, PFKL, NLRP5, PDILT, TDRD6, PWP2, TSGA10 (Autoimmune polyendocrine syndrome type 1)
RET, TMEM127, SDHD, KIF1B, SDHB, SDHA (Paraganglioma)
MAGED1, FBXO48, PRKRA, FBXO42, DLGAP5 (Autosomal recessive early-onset Parkinson disease 15)
NETO2, TECR, GRIK2, TLL2, PACSIN1, SOBP (Autosomal recessive non-syndromic intellectual disability)
DES, SCARA3, HSA-MIR-130A-5P, IFIT5, LY6G5B, TMPRSS13, OASL (Avian influenza)
CERKL, RPL4, SLC35G5, STAB1, TRW-CCA7, WDHD1, SYNJ2BP (Bacillary angiomatosis)
TNS1, MINPP1, STK11, SMAD4, LYPD1, PTEN, BMPR1A (Bannayan-Riley-Ruvalcaba syndrome)
GJC2, ACTB, RNF216, NDE1, FBXL18, POTEF, GABRD (Baraitser-Winter syndrome)
MAGED2, SLC12A1, BSND, CLCNKB, CLCNKA, KCNJ1 (Bartter disease)
EGFL6, LMO3, NF2, FAT3, FAM107A, ARHGAP28, SNORD20 (Benign meningioma)
MIPEP, OR51B2, ITGA2B, INTU, CTDSPL2, OR51B6, CD37 (Beta thalassemia)
LAT2, CDX2, CDX1, CCK, GAST, ATP12A, ITM2B, PTGS2 (Bile reflux)
CECR2, XPNPEP1, GPC1, MIR4689, CFC1, BSCL2, ADD3 (Biliary atresia)
ARF4, BTD, HLCS, PC, FBP2, ACACB, SLC19A3, SLC5A6 (Biotin deficiency)
TUBA8, KATNB1, DEFB107B, PAFAH1B3, DEFB107A (Bipolar I disorder)
STIM1, HSA-MIR-139-3P, UPK2, HSA-MIR-133A-3P, HSA-MIR-199B-5P (Bladder carcinoma in situ)
SEPTIN7, SLC25A18, PKD2L1, NDNF, RHNO1, SLA2 (Blastomycosis)
NLRP12, MEFV, NOD1, RIPK2, NOD2, SPG7, ATN1 (Blau syndrome)
PROC, COX5A, C1QTNF3, SERPINC1, SERPIND1, MTHFR, F2, F5 (Blood protein disease)
SEMA3A, XK, GBA1, SAMHD1, BMP6 (Bone disease)
PHF6, SMARCE1, VPS13B, BANF1, ARID1B (Borjeson-Forssman-Lehmann syndrome)
PRNA, CD4, TNR, CD8A, SLC1A6, ALDOC, S100A10 (Borna disease)
